Gene set: PMC7403317-41598 2020 69905 MOESM5 ESM.xlsx-3 3-Supplementary Table 3 3 Co-expression Patterns Of Three lncRNAs RNAs Up-Regulated With mRNAs In Basal-like Coefficient Is Correlation Pearson
Species: Homo sapiens
Database: Enrichr library Rummagene signatures
Study: PMC7403317
Set type: gene sets mined from supplementary tables of open-access papers
Resource: https://rummagene.com/

Labelled up (1830):
SOX12, TXNDC16, ASB14, CLK1, TANC2, AAMDC, YBX3, ADH1A, RAB31, LRRC46, KAT8, GOLT1B, CCDC7, KCNH6, CGB1, ME2, NAP1L3, SAMD10, ACACB, CD163, NFIL3, NICN1, CHRM4, APMAP, TUBB4B,
DAZL, LHCGR, DNAJC25, RNF207, HOXB8, LUC7L3, KIR3DL3, SLC13A2, GFRA2, PARP14, DISP1, MAP1LC3A, NLRP12, CCDC39, KCNK10, IZUMO2, FPR1, ADRB3, DRC10, CXCL1, SPRYD7, KRTAP10-10, EOGT, PFKP, PPP1R14C,
ZFP2, KCNS1, MAGEB6B, FLRT2, ZNF865, SLC6A17, POU6F2, ANXA4, MFSD6L, IL6, GLRA2, SOX5, S100A8, SYN3, ZNF735, FCGR2A, ATG13, TAS2R41, TRPV1, RFTN1, UTY, LYPD1, FOXA1, ZDHHC12, TBC1D1,
DCHS2, TSLP, KCNIP2, AFF3, NINJ2, ZNF726, NFE2, KRTAP1-5, ZNF583, PCSK1N, RHOV, TLCD1, SNAPC4, FOXK2, TSPAN4, FCGR1BP, SCTR, ZC2HC1A, TRABD2B, GJB5, PLOD1, FGFR3, SMARCA1, PKNOX1, ZNF729,
NPY4R, CSF1, CYTH2, MPL, TREM1, SPINK8, DLX3, OR5AN1, KRTAP10-3, RASSF4, OR9Q1, VAC14, SLC16A3, UBD, KIR3DP1, SMIM20, LAIR2, LELP1, FGR, DDX5, UGP2, CHMP4C, COQ7, ARMCX5-GPRASP2, GNG7,
LALBA, FRA10AC1, MSI2, STARD7, VRK3, SMARCE1, GBP4, WDR45B, SSX7, GMPS, CISD1, HARBI1, NUMBL, PHF5A, MLANA, ZNF335, MKS1, TLR6, NLRP4, EDEM2, TPST2, FGF8, KLHDC7B, TSPAN2, NFKBIE,
SLC22A9, SLC14A1, TLCD4, DIPK1B, SH2B2, PCDH11Y, SIGLEC14, SLC15A3, PHOX2A, KIR2DS3, FAM221B, SGPL1, ACBD6, SPRR2F, LYN, HOXD3, GABBR2, SH2D6, SLC7A9, CMBL, CSHL1, ATP6V1B2, KIR2DP1, CASP3, LRFN4,
TJP2, VGLL1, ERICH6B, CLEC9A, LDOC1, PTX3, ASIC3, RUNX3, APOBEC4, SUGP2, GLIPR2, PPP1R1B, NPY2R, GDPD2, FLOT2, CYB5R2, SPTLC1, SMYD3, BRI3, GPRIN2, EGLN1, MOK, FRG1, HMGCS2, SLC16A1,
GNG5, BAG1, PIKFYVE, SULT1A2, TPI1, KRTAP1-1, GPR157, PHGR1, SCP2, APOH, CXCL2, CRLF2, CCNQ, LY6G6F, SOWAHD, CHPF, SF3B1, SLC22A25, TMEM127, TRIM52, TMEFF2, CAPZB, CTSZ, PPRC1, PAPOLB,
LAMC2, SPINT1, FNDC1, TMEM168, LGI3, HPR, AMELY, CSK, PLS3, SAMSN1, EPSTI1, OR51E2, DLX1, ATP1B2, DYNC1I2, CAMK2N1, PNISR, P2RY6, ALDH16A1, ZFC3H1, TMEM255B, TAP1, NISCH, MFHAS1, WASHC2C,
CTSB, LIMS1, ZNF280D, ZSWIM4, CYP2A7, YARS1, MIER1, RALBP1, ABHD12, GAMT, KIR2DL5A, PGK1, TCEAL5, LPCAT4, RAB40B, TMEM139, RETNLB, ALDH1L2, TSPAN14, CD300C, EVPL, NCOA6, ZNF722, OBP2A, GYPC,
ZNF709, AK2, SSX3, LGR5, GRINA, ELOVL2, MLF1, ACTA1, MAP2K4, PADI4, RCN1, ANKRD26, KIR2DL2, FURIN, TRIP10, CCL4L2, AGTRAP, WASHC2A, SMIM29, SLC7A5, OXSM, MKX, VPS41, CD82, DNAJC19,
LIPE, PRR29, ATP6V0D1, ULK4, GSTP1, RHOJ, DGKZ, OR2L13, B2M, LAT2, RAB3A, ALOX5AP, ARL6IP6, ZYX, CDHR4, DESI1, GALK1, GCSH, KPNA4, RIPK2, ARRB2, SLC2A6, GH1, GCNT2, CALB2,
CAMK2G, PRICKLE3, PLA2G15, SCN4B, PIK3CD, ICA1L, UAP1L1, RELB, GPATCH8, SEMA4D, PERP, BPTF, LEF1, DSP, TRAF2, HSF2, CCDC74B, QTRT1, DZANK1, FCER1G, OPTN, PDE10A, SCPEP1, PRRG4, ZNF846,
SLC25A43, OR4C16, TSSK6, SSBP4, MVB12A, CYTIP, HRH1, TAGLN2, PDIK1L, HGD, KIR2DS2, PLAUR, TIGD2, PDC, ANAPC16, MYO7A, ANXA5, MST1, GABRA4, HK3, SPRR2G, SENP7, TNFRSF10B, SESN1, KAT7,
PSMA4, PNPLA3, TMPRSS3, UGGT2, CTSW, TMEM232, SLC25A10, PRG4, ASMT, NCOR1, PSMB9, LRRTM3, FSHB, TCF21, XRN1, TP73, SLC39A13, MTMR11, SLC2A3, RHOG, EXOC3L4, NFX1, SHE, WNT3A, ESYT2,
NOB1, MAF1, CCDC9B, C1S, ADH1B, LUZP2, KDM2B, OR2Y1, NECAP2, AGFG1, MRPS33, OSGIN1, OTOS, HOXC9, TXN, PLEKHG6, CDV3, TMEM95, KRTAP10-4, CD47, DHX34, TMTC4, GPBP1, ARL15, SLC2A12,
CDC42SE2, PRTN3, VWA8, SNRNP70, IQCF5, KIR3DL1, DYNC2I2, FAM25C, BBS7, ZNF728, TVP23C-CDRT4, OMG, SLC38A8, USP47, CLDN23, KL, SPRR2E, SNX1, RALGAPA1, ZNF136, GJA4, GPR39, HNF4A, KCTD5, TGFBI,
MMP12, CCDC148, GIT1, BCAS3, CDK18, KIR2DS5, GBP5, GTF2F2, PAN2, WWTR1, HNRNPH1, SSX1, MGST1, SMIM12, SSX4B, NFKB2, SRGN, SIRT7, KRT73, FJX1, DRC12, ERCC5, ANO8, HTR1D, NIPA1,
FBXO32, SHB, DRD4, IFNAR2, CSTB, BRINP3, MED16, TBC1D17, RIBC1, PSMA5, FAM13A, DAZ4, HDDC2, APOA5, ARL4C, NOLC1, OR4C46, SLC6A9, CAPN11, OCM2, ZNF207, PSMB7, SIGLEC6, DRP2, STXBP4,
CDC42EP1, BCL2L11, TRHDE, GP1BA, RHBDL1, TM7SF3, ADAM9, CYP2A6, KLRD1, KIF6, RIIAD1, NCF2, MOB3B, SOD3, CDK20, SLC22A14, GDPD1, RAC3, FBXO40, DDX21, OR6C75, TNFRSF21, SLC8A1, BCAT1, ATP2B3,
PCSK7, ENO4, E2F4, CCNG1, ETV6, ABCA8, POU3F2, TIMCC, TRIM21, HGS, SSX2, SCRN2, TNFRSF10C, ARL14, ABCG2, TNFRSF9, KIN, RBMS1, CLDN2, AASS, SLC8B1, HLA-DRB4, RAB28, GLE1, MORC4,
LRRC37B, MCAM, ADK, TOMM6, KIR2DL5B, QTGAL, KRTAP19-6, MRPL13, KRTAP4-1, SPEF2, CGB7, DAZ3, ADCY5, SLC30A7, MMP7, CGB8, TULP2, CANT1, PATL1, ASPDH, ANKDD1B, BMP6, LRCH2, CYTH1, ZNF90,
CATSPER3, NRG1, CDADC1, KRTAP4-11, USP30, GBP2, DHPS, HSD3B7, FGFR1OP2, SPRR2A, SCAF1, ZPLD1, EEF1B2, SRPRB, LIG3, CTSL, HABP2, PIK3AP1, IGF2BP2, CLEC4A, THSD7A, CYTL1, MAML3, KHDRBS2, OTOA,
NIPAL1, STMP1, GH2, CLASP2, COTL1, EPB41, ZBTB2, ZNF490, RIMS1, ATP9B, POFUT4, TRIM50, AP2A1, WNK2, CYB561A3, HPCA, TLR2, ABLIM1, DGKH, EFEMP1, SLC7A13, GJB3, SOX14, SULT4A1, CLEC5A,
PPP2R5A, IL19, BIN2, EXOC2, PDZK1, VPS26A, GPR15LG, PNKP, MED25, DCAKD, PHC2, EYA1, BCOR, MRTO4, S100A16, CELA3A, THEM6, CXCL16, KRTAP10-11, LIMK1, KCNK1, TNFAIP2, REEP3, PDZK1P1, CYP2U1,
SAXO6, KRT84, MSR1, ALDH18A1, NTAQ1, REN, PALM, CXCL3, TP53INP2, NRBF2, SPINK4, UBAP1, GPC3, PKD2L1, RHBDF2, CCL5, MGAT5, ADPRS, KRTAP16-1, SLC25A19, SEC61A2, PRRX2, TTC6, CORO1A, THRSP,
NCAM2, AARS1, TBC1D32, BNIPL, DNAJC27, ECSCR, LPO, ECHDC2, PRSS12, AVEN, SLC15A4, POR, DAG1, CMTM6, FMNL1, GSG1, FAM25A, KRT7, ZNF607, NOC2L, HOATZ, PTN, LXN, KRTAP10-5, CYP4A11,
ZNF25, ALDOC, BATF2, TMEM150C, TMED9, PCARE, BRSK1, VAMP3, MT2A, GPATCH2L, MYCBPAP, SIX3, RPL15, SURF4, CTRB2, PIRT, FOXN3, NEFL, STK39, AK8, CMTM4, TIMP4, SFRP1, IPPK, MAP7D1,
BMAL2, MARCO, EXT1, MICU2, SLC35A2, OTOL1, HELQ, SHROOM4, CRHR2, FCGR2B, HYOU1, PRR22, CCDC60, RRS1, PRRT1, KIR2DL1, IL15, SLC34A3, CRYM, PXDC1, PHKG1, KRTAP19-3, SNAI1, GABRG3, RAB40AL,
DTX3, GPATCH2, RIPPLY3, PLK2, NKG7, ADAD2, OR2L2, MYT1, FBXW5, RPL8, KRTAP12-3, BCLAF3, TSGA13, CCL4, ELF4, EPM2AIP1, LRG1, ANKRD55, NDST2, TNRC6A, THSD7B, CPEB2, ANKK1, JRKL, OR5AU1,
GCLM, RITA1, MUC16, CCL4L1, LIMD1, TOMM40, PREPL, PDE7A, ZNF718, NTN1, PGA5, RHPN2P1, DRAM1, AURKAIP1, RIPPLY2, TRAPPC3, ATP11C, LRRC25, UQCRQ, ZFP92, CDS2, MSANTD3, WBP2, OR2K2, MFNG,
YJU2B, GTF2H1, PRR35, RUFY3, RBMS2, LPGAT1, CCDC33, ASTN2, RAB12, IFT27, TMEM170B, CTR9, RNF114, OR4F6, SPRR1B, HHATL, OR10W1, ZNF606, ARHGEF16, CCDC71L, PDE4DIP, BTG4, CITED1, HOXC10, ARPC4,
PDXK, MUC21, PCCA, CCL20, MXRA7, TDRD7, B3GALNT2, CASQ2, PLEKHB2, GPR171, ZDHHC17, TRARG1, SESN3, APOL6, USP31, RBM38, S100A4, MAL2, DNAJC25-GNG10, CLIC1, KRTAP4-12, PRDM1, OR2L5, SSH1, BCDIN3D,
PTGES, OCM, DERA, RBM45, CFAP210, THSD1, TCN2, BOP1, S1PR3, KRT85, PTGS1, TNFRSF10D, TGM2, CBL, MERTK, SCRN3, ANPEP, FITM2, USP26, KRT83, VPS8, PAQR9, IPMK, ARPC5L, DNAJC22,
PPT2, FNDC9, CYP27A1, NMD3, GPRIN3, GARNL3, MEX3C, TNR, RAMP2, NDRG2, PLEKHG4, ELAVL2, CRY2, CLIC3, TTC14, DFFA, SERPINA6, TEX15, ADPGK, TPD52L2, ITIH4, KRTAP19-5, LCN8, SLC25A22, KLRC1,
TM4SF1, CMAS, LAIR1, PIP4K2B, JOSD2, SLC52A2, FKBP3, ACTR3, LYSMD2, ERBB4, SSX9P, ACTG1, PAPSS2, AQP11, TCIRG1, PRSS57, BMI1, TDRD3, SLBP, TRDN, CXCR6, SLC35C1, SOCS3, SLC38A3, KRTAP9-6,
DTX1, HTATIP2, TAF13, NGB, DTX3L, RPH3AL, MRTFA, IL33, RAB40A, PROM1, STOX2, RPS17, GLIS1, GYG1, BBS5, CUL9, ATAD3A, PSMC3, TTC7A, KRTAP10-8, FAS, ZNF324, DNAJB12, RERGL, DOCK6,
KCNK9, COMMD3-BMI1, CCDC6, SLC38A7, ATP7B, GCNT1, TUT7, MMP1, OCA2, CAP1, ZNF117, ZNF471, MSTN, FAM3C, MGAT4B, OR2L3, MFSD12, CNRIP1, TRAK1, PTPN22, FCGR2C, ZNF324B, SLC6A7, PUS3, PLIN1,
IDO1, KCNMB3, NSMF, PPP2R5B, PIP, KPTN, SULT1A3, SLC36A4, CD151, HGH1, WSCD1, ZNF665, HBA1, KIR3DL2, DCBLD1, KRTAP9-4, ORM1, PCDH12, PRF1, IL18RAP, SLC25A20, PTS, PLA2G6, PNPLA7, LRRTM2,
ATP6V1C2, SLC3A2, KCTD19, OR52N5, KCTD6, MRPS34, MAFG, SLITRK1, NPR3, COMMD5, SNAP47, TMEM100, CPB1, KIR2DL3, FXYD5, PARP12, ORM2, AQP9, TCF12, ECPAS, EFNA5, CD14, PLXNA2, GMNC, LY6E,
SEL1L3, ETV1, TMPRSS15, TIMMDC1, CDC42EP4, PLEKHM2, FBXO36, MYL3, NLGN3, KIFC3, SLTM, SERPINB9, CYRIA, RAB42, SERPINB11, TMEM43, TNRC6C, LRRK1, STMN4, ARMH4, TNFRSF12A, VWA7, ESYT3, UNC93A, SPP1,
GLCE, IFT88, ACSL4, UBQLN1, PEX14, RDH12, BCL7B, ZNF506, LDHD, RAI14, CLEC4F, IL3, ZNF418, HEMK2, CSH1, FBXL20, CMTM2, HLA-DRB1, WDR5, GNG5B, SRD5A1, A1BG, BLMH, ZNF791, CHMP6,
BEND2, COG3, GCH1, SSX8P, CASKIN1, SMS, KIR3DS1, KIR2DS1, PPA1, SLC7A1, OR2H1, GPALPP1, KRTAP9-8, SSX2B, RPS6KA5, HAO2, COL20A1, ZNF679, TMEM178B, IL34, DDX19B, BASP1, TOX, TAC1, KRTAP9-7,
SPRR2D, IQCN, CRTC1, FAM168B, SPINK13, ZNF708, INKA1, CATIP, ACSS2, LRRN3, DGKI, GSDMC, TBR1, QDPR, CLCN4, VCL, GPRASP2, STK38L, TCEAL7, CERKL, SMIM7, LRRC37A, MAGT1, ATP8B2, LMX1A,
ZNF732, CNTN3, KRTAP1-4, PEX5L, BPIFB6, VLDLR, F13B, ECEL1, C2, CRABP1, ABCA6, SLC22A10, NPY4R2, CTSV, MET, FAM178B, PTGFR, TNFRSF1A, ZNF790, PADI2, PROB1, UBE2E2, CYP3A5, WDR83OS, UBASH3B,
TKT, PLEKHF1, OGA, MTCH2, DNAH11, TUBG2, CPLX4, KRT86, CCDC182, MINAR2, ARHGDIG, RHOT1, PLBD1, LYPD5, KRTAP9-2, RHPN2, ICMT, TALDO1, NSUN2, MUC4, SCO2, RBPJL, FAM91A1, KRTAP4-7, TVP23B,
AGTPBP1, NMB, MYO15A, ASTN1, FAIM, RPL22, PRR12, NSUN6, PPP3CA, PPP1R17, PLEKHA2, GNG3, MAMSTR, TLE6, RNF43, KDELR3, AKAP8L, PKN1, PSMD14, LPIN1, DDN, LRRC8C, MYO1E, NIBAN2, CGB3,
PGM2, GZMH, POLM, NEURL1, MYOC, OSBPL7, TRAF7, ZMYM2, DUS1L, ZNF446, ATP2C1, CAMTA2, CRYAA, CPA4, CD33, RHEB, PSAP, VASN, SHPRH, CMTM7, CDHR5, ZDHHC23, EIF2A, CMTM3, TMEM131L,
ESYT1, ZFP14, TNIP1, ST14, COMMD2, LMBRD2, SMPDL3B, MPHOSPH8, CRYZL1, STEAP3, GNAI3, PLG, GRIA1, TCEAL1, RAB27A, GLIPR1L2, ZFYVE16, MOB3C, PLCD4, AMPD2, KNDC1, CTXN1, TOR1B, MAB21L1, KRTAP12-2,
SERPINB8, FRMPD3, ADAM33, HBZ, PET100, ZNF746, MZF1, SYNGR3, SLCO4C1, JPH4, ITGB7, SSX4, THPO, INPP5J, SLC25A42, ALDH1B1, KCNMB1, CNDP2, KRTCAP3, QTMAN, HPRT1, SLC27A2, SLC39A8, ADPRH, RPL27A,
ST6GALNAC5, GNA15, KANSL1, DNAJC6, SLC52A1, CYP2A13, ZNF185, RFPL3, AIFM2, ZNF346, PTPRU, CHRDL1, ARPP21, ASS1, CENPC, L1CAM, RFX6, MTF1, IL17RD, EIF2B5, MUC19, GFOD1, CAPZA2, GMIP, OR2L8,
CPSF6, FAM25G, UBE2D1, PLSCR1, ZBTB38, GCAT, BACE2, ZNF347, ITGB8, PFN1, DCAF12L2, OSM, OPN3, RNF180, NUBPL, IER3IP1, KRTAP4-5, NOP16, TBX2, FLYWCH1, CLEC18C, ATG3, KRTAP10-2, NCOA1, FAM187B,
PELI2, ADARB2, PGA3, TAPBPL, PPBP, ORAI2, RPP25, CHRNA3, TFPI2, EZHIP, PMEPA1, STX11, TRADD, GHR, LAPTM5, PBX3, ALDH8A1, WARS1, RRAS2, SOX13, ERRFI1, FADS3, TOM1L2, PNKD, ALPK2,
PKP1, VSIG4, TCEAL3, MCTP2, CD300A, MRPL15, GBP3, MIPOL1, KRT71, SLC39A14, SLC41A2, KRTAP26-1, HLA-DRB5, DCTD, ATG2B, AMZ2, OR10G2, MYL4, PTPN5, GSTK1, CLCNKB, CMPK1, ITGB2, IL7R, KRTAP4-6,
ATAD3C, MCM9, CYP2B6, SPSB1, RDH5, FBLIM1, TSLIG3C, CADM2, NAALAD2, RPS6KA4, DIMT1, RABEP1, ORC2, SFTPC, CLCNKA, CCDC85B, AHSA1, ADRM1, FES, ANKRD2, CDC27, TMEM145, RNF13, MTAP, TEX35,
OBP2B, RNASE2, ZBTB20, ITGAM, HOXC11, FUCA2, EFHC1, PRPF31, CDC26, BET1L, TRIM47, PLP2, NKTR, ANKH, ASPA, VCAM1, ZBTB37, MRAS, MEAK7, CLDN17, FMO5, MTX3, RND2, AGMAT, GRAMD1B,
CACNA2D2, ZNF716, HIF3A, SOX1, ORMDL2, SSPN, FBXL2, GRIK5, DNMBP, GZMA, TNIK, SLC18A2, MAEA, VAV2, TRERF1, ZC3H13, HCCS, TAF5L, SHISA8, UBR3, B4GALT5, ELFN2, C1R, ELMO3, TEX261,
CELA3B, SNRPA1, SHC2, JPH1, PPIF, CTCFL, ADAM8, CCDC74A, CEBPB, TVP23C, KCTD3, ZNF580, METRNL, CP, STK38, ARRDC2, SLC2A5, AMELX, KIR2DS4, POLR3A, LGALS3BP, NMI, DDX54, SLC2A1, PSME2,
SPAG4, NBEA, TRIM29, PGA4, SIPA1L1, SYTL5, ZDHHC8, IQCF1, ARHGDIA, CYP24A1, MTCH1, MIF, EIF4A3, FPGS, KRT81, NCCRP1, ANKHD1-EIF4EBP3, PVR, PTCH2, CACHD1, DENND3, PRSS16, SLITRK2, ELP6, MRPL12,
MAP4K5, ISCA1, ATP8A2, TAP2, CTRB1, NKX2-3, ASCC1, RFPL4A, TMPRSS5, HAVCR2, KDM8, M6PR, ABCA9, GRIK4, KLHL30, TTC28, ADAMTSL5, HSF1, PDLIM2, EMILIN2, DCST1, TMPRSS7, LRRC37A3, LRRC61, NOL9,
RNF20, RFK, CES3, PTCD2, ICAM1, VPS13B, RASGEF1A, DNAI3, HBA2, PHOSPHO1, SH3GLB1, KRTAP3-1, PLOD2, KIAA2013, NDNF, CPTP, CDH3, NPLOC4, PIEZO2, CFAP141, SLC22A12, SLC1A3, ZNF160, STK11IP, HP,
PWWP2A, STK17B, KCNJ13, CTSA, TRIM14, TSPO, DCAF12L1, TNFRSF10A, UNC13D, FARP2, HENMT1, SLC11A1, CYREN, CLEC18B, S1PR2, MIER2, RFPL4AL1, MSLN, DAZ1, EVA1C, TRIM41, PUS7, RGS22, KRTAP1-3, TP53TG5,
ANKHD1, DNAJC3, ZKSCAN5, NEK10, AK9, NXPE2, PLAU, SLC6A13, SPRR2B, ZBED4, RASGRF1, RNF150, FBXW12, DSC2, IGFBP3, CA14, ASPHD1, FCGR1A, DNAJA1, ANXA11, TATDN1, SETD2, SYNJ1, SAR1A, PEAR1,
CAPG, NPC2, EPHA2, FAM221A, KLHL41, VEGFC, GABRP, MCF2, RYR1, WDR43, CCDC30, CITED4, OR14L1, ESRRA, EEF1G, PPP2R1A, ENO1, C1RL, KRTAP4-3, SULT1A4, DOC2B, ZNF595, CHAC1, RDH10, TRIM65,
ZNF764, VPS53, CLEC18A, GFPT2, SULT1A1, ZFHX4, HECTD2, MTHFD1L, RFPL2, NTMT1, TNFRSF1B, SAA4, LRRC37A2, THEMIS2, SLC18A1, MPZL2, SSBP2, NIP7, OSGIN2, KRTAP9-3, MAPT, FBXO6, MMP16, TMEM235, DRD2,
IRAK1, EFCAB5, YPEL2, ADO, PML, SOD2, TMSB10, GBP1, STAC, CYP4X1, ZNF329, FAR1, SLC7A6, CERS4, GPR119, PRNP, PTPRT, TFAM, SPECC1, CACNA2D3, UBE2Q2, FUNDC1, NUMB, SPATA6, FBXO11,
TMEM39B, IYD, PATE1, TFCP2L1, ZBTB11, CYP3A43, TECTA, ZNF880, KLRC4, MST1L, RFPL1, ATP6V1G2, OR14A16, RPUSD1, SLC2A14, NPY, CCDC62, MDFIC, KRTAP10-6, MPP2, PCYT2, HLA-DRB3, ALDH3B1, PCDH11X, AHCYL2,
TMEM65, ANKRD33B, NAA16, NRXN3, PTBP3, TYMP, CEACAM21, CGB5, FOXA3, GGNBP2, RGSL1, GPD1, B3GNT6, YTHDC1, GPAM, HS3ST5, MRPL3, ACTN1, CUL1, GATA2, ITGAE, DAZ2, RECQL, KCMF1, GPHN,
SLC38A5, KIZ, KRTAP10-9, SWSAP1, DSE, IER5, CGB2, ZNF124, MAGEB6, GBP7, PIN1, POLR1G, TMEM54, ZNF878, ANKAR, SERINC1, EPS15L1, PKP3, PDCD1LG2, LGALS1, PWWP3B, CORO2B, SIGLEC5, RAP1A, IL2RA,
CDKN2B, TCF7L1, GMEB1, ZNF469, AEBP2, CLK4, CDX2, TMEM51, PRSS35, MT1X, HOXC12, MAST3, C5AR1, MOCOS, CYP4A22, LHB, TLR1, GZMB, RLN1, TEX14, RLN2, KRTAP19-1, NMRK1, ZNF486, ZEB1,
KRTAP10-1, KIR2DL4, CD96, UPP1, MAOA, SSX5, SPATA20, ADH1C, CSH2, KRTAP9-9, TSPAN7, IL22RA2, GDF9, CTTNBP2NL, ITPRID2, NOS1AP, TMEM81, MMP19, ADGB, CYBA, SRI, AMPD3, ZNF670, CDKN2A, TOR4A,
EIF4ENIF1, SGTB, NXN, SSX6P, RHOF, PLTP, TSPYL4, HIBCH, USP36, RNASE3, LONRF2, CHIA, ATAD3B, RASAL2, GGACT, PHF7, CCER2, RAB9B, KRTAP10-12, MALRD1, KLHL20, UBAP2, FOSL1, ZNF575, FANCM,
NEK9, TAF1B, MYRIP, RPLP2, PCF11
